Gene list: central
Species: Homo sapiens
Database: Harmonizome dataset GeneRIF Biological Term Annotations
Set type: biological term
Association: gene-biological term associations from literature-supported statements describing functions of genes
Measurement: association by literature curation

Genes (1226):
SLC6A2, FUBP1, PARP1, DCLRE1B, CTLA4, TNFRSF11A, KCNA1, SMC5, ZEB2, AFP, B4GALT7, PPARG, GBE1, TUB, TLX3, FCGR3B, CDH3, SACS, MYOM2, TNFSF13B, ATRN, HBA1, GLUD1, BCAT1, ABCD1,
CXCL13, GLP1R, SORL1, SGK1, TCF7L2, CNKSR3, UGT1A1, HDAC6, SIGMAR1, ZAR1, TFAP2B, CGB3, TLR2, FOXO4, ERBB3, F3, MS4A1, CD4, PLCE1, RUNX1T1, ZNF469, SNCAIP, PRKCQ, TARDBP, LDLR,
SHC1, EIF2B2, MUL1, TACR1, EHHADH, SMG1, C1QB, BCHE, KCNJ10, NCOA1, TCL1A, EIF2B4, CNOT8, CD28, VIM, CSPP1, MTMR6, VKORC1, RAF1, MYC, PRKACA, CYP4V2, VHL, PAQR9, VIP,
MIR223, MAOB, ADCYAP1R1, ACP3, TEAD4, HTR3B, ABCG1, HLA-DRB1, WASHC5, STAT1, RBPJ, TSHB, DCC, CASP3, CXCL12, NFE2L2, PTGS2, CDKN2A, YWHAZ, TCN2, CRKL, ABCB1, HTR6, CCKAR, BST2,
TXN, AQP1, BCR, BSG, PTPN22, MAP4K4, DTL, PRNP, MMP26, IL32, SOX10, PPM1K, THBS1, ANKRD11, FOXP1, KCNMA1, HSPA1A, PLRG1, NR3C2, HNRNPM, PROC, CYBA, SRC, SLCO1A2, IGF2,
TRA, TPH1, PTK2B, GNAL, FABP2, LYPLAL1, ESR1, HAX1, CCL2, RGS17, YWHAQ, TTR, ALYREF, BANP, SPARC, AMN, DDIT3, PLAT, ALK, GLI1, NR1H4, ABAT, BAG6, IL16, BAD,
G6PD, HGD, IFIH1, HDAC4, FAAH, TEK, RHOQ, PLAGL1, CD27, TRB, ENTPD1, CXCL16, NCF1, CCR4, VWF, FOXP2, IL13, DPP4, ZBTB7B, SNTG1, MIR31, SHH, CEP135, HTR3A, FGF23,
PRKCB, TRIB2, TGFBI, HBB, C3, DICER1, IRS2, TBX5, CCL5, CXCL10, NOD2, FERMT3, ECT2, MKRN3, KLK3, PDE5A, IFT54, P2RX7, ELN, BBS4, AKT1, RAB23, DLL4, EYS, FTL,
FOXP3, PIK3C3, LRRC7, HNF1A, NHLH1, SCN1B, GSN, SPG11, UGP2, CC2D1A, POU5F1, FLI1, VSX2, CSTF2, CASP9, FGD1, ATP2A2, KMT2A, CSK, ASPSCR1, TOP1, APOA1, PPARGC1A, FANCD2, AGO2,
EDA, IDO1, NUP62, DCPS, PRLR, IRAK2, GCG, HRH4, FNDC3B, ABL1, MDM2, CYP2A6, TSHR, HTRA1, PSEN1, ARF1, GSTO2, SMPD1, NCAM1, TRH, PTK2, NF1, TNFRSF11B, SMN2, SREBF1,
TRPM2, BIRC5, EIF4EBP1, GLIPR1, TNF, SOCS7, ADAM10, TULP1, SOD2, HRAS, CSF1R, TLR4, MMP11, TAC3, GPR107, SYTL1, PLA2G4A, BGLAP, CAPN10, NFKB1, ADRB2, TRG, FOXL2, PRC1, PDPK1,
ZACN, GABARAPL1, CDC5L, DUSP1, PTH1R, ARX, FKBP1B, MIR155, PMP22, UCN2, EGF, RAB27A, SH3PXD2A, ERBB2, MYOM1, IL15, TBK1, PA2G4, ANXA2, IL17A, TP73, CNR1, PAWR, IL31, KDR,
PNOC, MAPK9, TRAF1, CSNK2A2, IL7R, KIF21A, DNM1, MEP1A, ABCA4, PRIMA1, NPY, NEDD4, GMEB1, PROK2, PYCARD, WRN, MCM10, PITX3, ITGAV, INHA, MBNL2, POT1, ADIPOQ, NR3C1, CDH1,
BAHD1, TECPR2, EDN1, PPP1R16A, POMC, CTBP1, SPAG16, ENO1, PDE10A, GSK3A, BID, FCGR2A, MAPK8, IFNG, TRPV4, ARF6, GPC3, IL3, WDR62, GSTA1, HTR1A, MYO6, RCHY1, SLC16A2, HNRNPK,
ALOX5AP, RGMA, CD69, F2, KRT8, H3-4, DMD, DISC1, IGFALS, BIRC3, NASP, ENO2, ITGAX, VASP, RYR3, SCNN1B, PROM1, GFAP, RPL11, IGF2R, PON2, KRIT1, AGRN, DIO2, GNRHR,
COL5A1, MICB, RAG2, ALDH18A1, PRKDC, PHB1, ACSM2A, ERCC2, NPHS2, GRN, ATP5IF1, RELN, SEPTIN12, ANOS1, SCNN1A, KDM4B, ITGA4, OPALIN, CRP, GJB1, SLC22A6, ALMS1, CNTNAP4, ARMS2, PRPH2,
GHRL, CERT1, AMH, MEN1, CNTNAP2, MIR29A, KLK6, SP1, CDC37, SOX4, CXCR5, TCF4, ADCYAP1, IL33R, MYH10, STXBP4, MCM4, TSLIG1, MET, ID3, SCNN1G, CSNK1D, KLF11, PCSK1, MTDH,
NRXN3, COL8A1, IGF1R, MALT1, MTCP1, SUMO1, TM4SF5, MIR21, FLNA, BRCA1, FOXO3, MTHFR, IGF1, SPRR3, S100A10, ASAH1, IL5, BCL6, MMACHC, NPPA, CCR6, CHMP1A, USH1G, NFATC2, MAP3K7,
CLDN11, TCF3, ATXN3, KCNA3, RHOG, MMP24, MECP2, CD5, SALL1, UBQLN1, MICA, GUCY2D, AMFR, RBM5, PHOX2B, PNPLA6, ERVFRD-1, RHO, SLC44A1, AKTIP, CHAD, CCND1, RTN4, CDC25C, SLC12A5,
SCN5A, HYCC1, CD83, HLA-C, SUZ12, YAP1, SIRT1, AHR, EPO, TPPP, PCNA, SSH1, IGFBP7, RRAS2, PLAUR, RACK1, TP53, GREB1, EZH2, MTTP, KLF2, PAX6, LEPR, GJA4, PDE4D,
LEP, S100A7, NFKB2, ADORA2B, SRSF1, FBLN1, HJV, KIF2A, GJD2, APOBEC3G, IL10, KIF17, DUOX1, BASP1, APOBEC3F, KISS1, INHBB, RAB26, VTN, IFNB1, MMP9, DCDC2, FGF21, HDAC8, CCL19,
ITGA2B, SOST, CADPS, SHOX, GHRH, STAT3, TRPM3, PJVK, ASF1B, ADORA2A, BCL2L11, PHACTR1, MYCN, TRD, VCP, TACR3, FGG, GPX3, PRKCE, CDC6, TRIB1, KCNJ6, ATXN7, NCEH1, IDH2,
CXCL8, FCGR1A, RPL10, SEMA4D, KLRK1, CAMP, CFTR, ATR, CANX, ICAM1, MTOR, KIF23, NEGR1, OXT, RYR2, SLC4A1, JUN, ADAM17, GSTP1, MTHFD1, PTHLH, SPHK1, ITGA5, RIT1, ECEL1,
GGT1, RYR1, RTN4R, CUL2, NUTM1, GSS, FSCN1, CAPN3, PRKCA, CADM1, SLC41A1, CHM, CYP2D6, MYO7A, CYP1A1, CYP11B2, TGFB1, MAGI1, SUMO3, PBX1, SERPINF1, BRD4, CHEK2, DCTPP1, SDC2,
DPP6, TRIB3, HEY1, KCNV2, MAGED1, CEP83, TLR3, MTR, FASLG, HAVCR2, HBA2, RCOR1, INPP5D, TNFSF10, HSPA9, HMGB1, XBP1, PER2, YBX1, MIR184, BAX, AIRE, ESR2, IFNL3, BAIAP2,
CD274, TPH2, KMT5A, SERPINI1, ALDOB, ETV5, CEP57, UTRN, KIF14, SLC9A1, SELL, INS, TMEM107, IL21, NMI, ELF1, TERT, THPO, GPR151, EDN2, MAG, LRP5, CLN6, MKI67, PTTG1,
NTN1, FRS2, KIFC3, GATA3, MAPT, PRDM1, APOC3, MPLKIP, C4BPA, MFSD8, GDF15, CCDC40, NMNAT1, CCN2, RELA, PDGFRA, FLT3, BCL2L1, IL1A, OPA1, CFLAR, MIR198, XRCC3, GRIA1, FAS,
APC, TRPV1, INSL3, PTEN, ACAD9, RIGI, ERBB4, TTF1, BST1, RPL5, CLCA1, AGXT, RRBP1, PLAU, NCOR2, PLCG1, CXCR4, COL4A3, BMP7, DNMT1, ZC4H2, CLDN5, SIX1, KCNB1, CDKN2AIP,
PIM1, HTT, PLA2G2A, AR, CASP8, KIF2B, BTRC, CDC25A, ANXA2R, C1QTNF4, RAB5A, TTN, SNAP23, ITGB1, RUNX2, PLD2, MIR127, GP6, LTB4R, GNRH2, PYY, CAPN1, KAT5, TCOF1, NOTCH3,
CSNK1A1, AQP4, CYP4F2, CDKN1B, QKI, EIF4E, TREX1, HAS2, VCAN, PALB2, TDG, NOS1, PRKAA2, NT5E, FAP, CXCR3, VLDLR, COL8A2, CAMK2A, SELE, LEPQTL1, MARVELD2, HDAC3, CNR2, HIC1,
SHCBP1, MMP3, HSP90AA1, ACAN, CD80, IRF4, HIF1A, AGER, TPR, NHERF1, HNF4A, HPGD, ADIPOR1, NEDD4L, CAMK2D, PRKAA1, LINGO1, CTF1, DYRK1A, P2RY12, HLA-DQA1, APBB1IP, DLL1, SENP8, IL4,
LCA5, ICOSLG, GBA1, IFI16, WASF1, TSTD1, IL33, FBXO4, MIR152, EIF5A, NPPB, SALL4, MIR26B, SFPQ, IRF6, NGFR, KRAS, CLPX, LGALS3, TNFAIP6, KMT2D, APP, TNNC1, TNFSF13, LRRC4,
CXCL5, RTN3, DNMT3A, CUBN, NFIA, SMC6, RELB, KEAP1, IMPDH1, PON1, ERCC1, IGSF11, VDR, CFH, CFL1, TRAF6, DYM, FKBP1A, RASSF1, TIMP1, ARPC2, ROCK1, DAPK1, IL12RB1, FOXO1,
UBIAD1, ADAMTS13, ACP2, HCLS1, PLK1, MSX2, UBD, TACC3, COMT, CDK2, STK35, NR1H3, NPY1R, UCP2, PRKCD, ADM2, E2F3, ELAVL1, ACKR3, CNOT1, GSK3B, SLC25A20, RAMAC, AGO1, OCM,
AVP, SGF29, MGMT, LRP2, HTR4, CDK6, MPO, IBSP, CDCA8, DRD2, PTPRD, DDX1, EGR1, NLRC4, MBNL1, PLIN1, SPAST, CAMK2B, REN, CDK1, SIM2, CKM, NTRK1, IGFBP2, GABBR2,
MIR17, IL2RG, PAQR6, ITGA2, OPRM1, CREBBP, GDF3, PTPRC, PMAIP1, ZFP36, CDA, HSPA4, AURKA, ETV4, EIF2AK2, PHF1, NPBWR2, PKD1, CYSLTR1, JAK2, GNLY, UBL4A, TGFB3, PROP1, CFB,
HMOX1, NLRC5, NR5A1, ERCC4, FASN, LAMA2, MIR218-1, CDKN1A, SMAD3, CD14, PRKG1, MKKS, WT1, KRT4, PLP1, TRAP1, HLA-A, SNCA, ATP7B, GP1BA, RAB7A, CCDC69, ACTN1, WNT7A, GRIA2,
TERF1, CCM2, MLXIPL, SRPK1, MC4R, EPHX2, EIF2B5, NMT2, MMP7, MAP3K5, HAMP, SASS6, BDNF, IL13RA1, NFIC, RAD18, TWIST1, CSPG4, CPLX1, RHOA, TNFSF11, SPAG5, MIF, KCNH2, NPBWR1,
CLCN5, HNRNPA2B1, DYNC1H1, SEC14L1, RHEB, EP300, DDX54, SLC2A1, APOB, DNM3, ORAI1, NRG3, HEPACAM, RAB25, KCNA5, XRCC1, MBD1, LOXL1, IDH1, CYP3A5, FGFR3, XIAP, BRCA2, OGG1, CCL21,
NTM, KCNMB1, BMF, BACE1, KLF15, POLG, APOE, BMI1, LIPC, AGTR1, TRPC3, ABCA1, RB1, GSTO1, APH1B, PIN1, NLRP3, HFE, MMP1, DTNA, DCTN1, IL18, YES1, ATM, GRK2,
ATP7A, H3-3A, RBBP4, CSNK1E, IRF1, PPARD, HRK, CLASP1, GRIN1, RUNX1, CTSB, GH1, FCGR2B, IRAG1, GABARAP, DLX3, NES, NDRG1, PTGIR, FOXM1, ATF7IP, TIMM10, IRF3, IGFBP1, PTPN13,
CEP290, ITGB2, SCGB2A2, NRG1, PML, BCL2, PGR, KISS1R, ACD, ZNRF4, IL1B, GPT2, CIT, KCNJ11, NAMPT, CYP2B6, MMP2, NGB, SMARCB1, AURKB, CCT2, SAA1, ACE, OPTN, TRO,
GET4, HCRT, CHRNA9, MIR144, FLNB, CD99, PRKD1, SF1, CSNK2A1, CYP46A1, DNER, ATP5PF, TSLP, ELP1, NBN, AQP5, PRKN, GCM1, HMGA2, IGFBP3, HGF, F2RL1, SNAI1, VEGFA, TP63,
TSC2, IL6, GSTT1, CRH, AGRP, IL2RA, ETV6, IGSF1, CTNNBL1, MED1, GNAS, IRS1, PPFIBP2, MIR128-1, CHI3L1, MSX1, TMSB10, RLBP1, LRRK2, CEACAM1, ANKRD1, CCR5, TLX1, CD40LG, HTR7,
EGFR, IGH, VAV1, CLCN1, DES, AIP, ATAD5, HVCN1, STK11, PITX2, IRF7, APOH, GZMB, OLIG2, IRAK1, CLP1, MYD88, MMADHC, CCR7, ID1, RAC1, FGA, CXCR6, ERG, CUX1,
LPL, DDX25, CD55, ROCK2, ZFPM2, NOTCH1, E2F1, CDH5, GSTM1, FTO, IL7, DAB2, UBTF, CTNNB1, GFI1, MIR183, IL12B, STAT6, GRB2, OLIG1, MIR185, CCR8, ADRB3, MAPK14, TRAF3,
CTSL, NUPR1, TLR9, LMNA, CREB1, IL9, ACE2, RNF185, RET, ADD1, ITGAM, CHEK1, TIMM9, S100B, ENPEP, GIP, GPNMB, FMR1, SLC24A2, TRIM11, TAC1, ARRB2, TOR1A, GPR55, HBE1,
C4A, ETS2, CHRNA7, CPAP, NOS3, ILK, SERPINE1, TSC1, HTR2A, SLC18A2, SGO1, IDUA, SLC35D3, XDH, CASP6, UBQLN2, RWDD3, NCOA3, NTNG1, MBP, CD81, SLC6A4, MSRA, ITGB3, B2M,
PTPN1, STIM1, BRAF, KIF4A, KCNA2, EWSR1, CAV1, TRPC6, CALCA, RPGRIP1, FLT1, GYS1, PAK1, NR2C2, ADCY8, MYOC, DAO, CREM, GHR, LIF, PDGFA, SLC6A3, SPP1, KDM1A, GPHN,
HDAC2
